MutSalpha complex
Homo sapiens, miEAA, miRPathDB GO Cellular component mature

microRNAs (3):
hsa-miR-1-3p hsa-miR-155-5p hsa-miR-21-5p
